# Zinc transporters

Organism: Rattus norvegicus
Source: Reactome, Enrichment Map gene sets
Note: members projected from human orthologs

Genes (10):
Slc39a14, Slc39a8, Slc39a2, Slc39a3, Slc30a8, Slc39a1, Slc39a4, Slc30a5, Slc39a6, Slc30a1

Identifier: 10185595
